Bardet-Biedl syndrome 16
Rattus norvegicus, Rat Genome Database disease ontology annotations

A Bardet-Biedl syndrome that has material basis in homozygous or compound heterozygous mutations in the SDCCAG8 gene on chromosome 1q43.

Identifier: DOID:0110138
Synonyms: BBS16
Parent terms: is a Bardet-Biedl syndrome
Evidence codes: ISO sequence orthology; ISS sequence or structural similarity

Genes annotated directly (1):
- Sdccag8 (SHH signaling and ciliogenesis regulator SDCCAG8): ISO from OMIM; ISO from ClinVar PMID:16199547; ISS from MouseDO
